Organism: Homo sapiens
Source: DISEASES (Jensen lab), knowledge channel; confidence from 1 to 5

Genes annotated directly (1):
- TGM5 (transglutaminase 5): confidence 5, MedlinePlus

Term: peeling skin syndrome
A skin disease that is characterized by the painless, continuous peeling of the top layer of skin.
Identifier: DOID:0060283
Synonyms: deciduous skin; familial continuous generalized skin peeling; familial continuous skin peeling syndrome; keratolysis exfoliativa congenita; keratosis exfoliativa congenita; peeling skin disease
Parent terms: is a autosomal recessive disease; is a syndrome; is a Exfoliative Dermatitis; is a Genetic Skin Diseases
Child terms with annotated genes: peeling skin syndrome 2 (1)
